retinal rod cell differentiation (GO:0060221)
Danio rerio, FishEnrichr library GO Biological Process GeneRIF Predicted zscore

Set type: genes predicted for the term from their co-expression with genes already linked to it

Genes (72):
ackr3b, ajuba, akt2, amotl2a, boc, cdh2, cdon, cemip2, cep290, col12a1a, col18a1a, col2a1b, col4a5, col4a6, crb1, dcaf7, dla, dld, dusp6, elovl4b, ephb4b, fabp7a, fezf2, fgfr2, foxo4,
fscn2b, fzd2, gatd3l, gbx2, gpc4, guca1ab.1, hapln1a, hey1, hmx1, hs3st3l, igf2bp1, inhbb, itgb1a, jam3b, lamb1a, meis1b, mmp14b, mmp15b, myh10, myo1b, ndrg1b, net1, nme2a, notch3, nr2f1a,
pard6gb, pax6a, pax6b, pcdh18b, pde6c, plod1a, plxnb2a.1, prnpa, rab11a, rbp3, rho, s1pr1, six3b, slc6a9, sox5, sox9a, tbx2b, tfap2a, vsx1, vsx2, wls, yap1
